# nicotinate-nucleotide diphosphorylase (carboxylating) activity

Organism: Rattus norvegicus
Source: Gene Ontology annotations
Aspect: molecular function
Evidence codes: IBA biological aspect of ancestor; IDA direct assay; IEA electronic annotation; ISO sequence orthology; ISS sequence or structural similarity

Catalysis of the reaction: CO2 + diphosphate + nicotinate D-ribonucleotide = 5-phospho-alpha-D-ribose 1-diphosphate + 2 H+ + quinolinate.

Genes annotated directly (1):
- Qprt (quinolinate phosphoribosyltransferase): enables, IDA PMID:8694849; IEA; ISS; IBA; 1 more

Identifier: GO:0004514
Synonyms: nicotinate-nucleotide pyrophosphorylase (carboxylating) activity
Parent terms: is a pentosyltransferase activity
